Homologous recombination
Mus musculus, miEAA, KEGG mature

microRNAs (93):
mmu-miR-10a-5p mmu-miR-10b-5p mmu-miR-1187 mmu-miR-1192 mmu-miR-1195 mmu-miR-1198-5p mmu-miR-124-3p mmu-miR-1264-3p mmu-miR-128-3p mmu-miR-132-3p mmu-miR-136-5p mmu-miR-139-5p mmu-miR-140-5p mmu-miR-148a-3p mmu-miR-148b-3p mmu-miR-149-5p mmu-miR-152-3p mmu-miR-181a-5p mmu-miR-181b-5p mmu-miR-181c-5p mmu-miR-181d-5p mmu-miR-1896 mmu-miR-212-3p mmu-miR-290a-5p mmu-miR-292a-5p
mmu-miR-297a-5p mmu-miR-297b-3p mmu-miR-297b-5p mmu-miR-297c-5p mmu-miR-3059-5p mmu-miR-3064-5p mmu-miR-3073a-5p mmu-miR-3082-5p mmu-miR-3085-3p mmu-miR-3089-5p mmu-miR-3097-3p mmu-miR-3100-3p mmu-miR-3110-5p mmu-miR-328-3p mmu-miR-329-3p mmu-miR-337-3p mmu-miR-339-5p mmu-miR-342-3p mmu-miR-3470b mmu-miR-3473c mmu-miR-3473d mmu-miR-34a-5p mmu-miR-362-3p mmu-miR-377-3p mmu-miR-466a-3p
mmu-miR-466a-5p mmu-miR-466d-3p mmu-miR-466d-5p mmu-miR-466e-3p mmu-miR-466e-5p mmu-miR-466f-3p mmu-miR-466f-5p mmu-miR-466i-3p mmu-miR-466i-5p mmu-miR-466k mmu-miR-466l-5p mmu-miR-466n-3p mmu-miR-466p-5p mmu-miR-466q mmu-miR-467f mmu-miR-467g mmu-miR-495-3p mmu-miR-509-5p mmu-miR-511-3p mmu-miR-5125 mmu-miR-5135 mmu-miR-542-3p mmu-miR-543-3p mmu-miR-544-5p mmu-miR-582-3p
mmu-miR-665-3p mmu-miR-669c-3p mmu-miR-669f-3p mmu-miR-669m-3p mmu-miR-6715-3p mmu-miR-672-3p mmu-miR-674-5p mmu-miR-6997-3p mmu-miR-704 mmu-miR-713 mmu-miR-717 mmu-miR-743a-3p mmu-miR-743b-3p mmu-miR-759 mmu-miR-804 mmu-miR-881-3p mmu-miR-883a-3p mmu-miR-883b-3p
